Gene set: single-organism cellular localization
Species: Homo sapiens
Database: Harmonizome dataset GO Biological Process Annotations 2015
Description: A cellular localization which involves only one organism. (Gene Ontology, GO_1902580)
Link: http://amigo.geneontology.org/amigo/term/GO:1902580
Set type: biological process

Genes (543):
ABCA12, ACTR2, ACTR3, ADIPOQ, ADORA1, AGRN, AGT, AIP, AKT2, AMN, ANK1, ANK2, ANK3, ANXA2, AP3B1, AP3D1, AP3M1, APOE, ARFRP1, ARL6, ARL6IP1, ASIP, ATCAY, ATG3, ATG4A,
ATG4B, ATG4C, ATG4D, ATP1B1, ATP1B3, BAG4, BBS1, BBS2, BBS4, BBS5, BBS7, BECN1, BHLHA15, BID, BLOC1S3, BLOC1S5, BLOC1S6, BLZF1, BSG, C2CD5, CACNA1A, CACNB1, CALCR, CAPN3, CAV1,
CAV3, CBLB, CD2, CD24, CDH1, CDK5, CFL1, CHCHD4, CHGA, CHM, CHMP4A, CHMP4B, CLIP1, CLN3, CLUH, CPE, CPLX2, CRB3, DAG1, DCTN1, DCTN2, DDOST, DENND4C, DLG1, DLG2,
DLG3, DLG4, DNAJA3, DNAJC19, DNLZ, DOCK2, DOK7, DPP10, DPP6, DRD1, DVL1, DYNC1I1, EGF, EHD2, EHD3, EMP2, EPB41L3, ETV5, F2R, FBXO7, FCER1G, FCHO2, FERMT2, FGF13, FGF9,
FIS1, FLNA, FNBP1L, FYB1, FYCO1, GAS6, GCC1, GCC2, GDAP1, GFER, GOLGA1, GOLGA4, GOLGA7, GOLPH3, GOSR2, GPHN, GPR143, GPR158, GRIK2, GRIK5, GRPEL1, GRPEL2, HAP1, HES1, HGS,
HIKESHI, HPS6, HSP90AA1, HSPA4, HSPA9, HTT, ICMT, IFT122, ING1, INPP5K, IPO11, IPO13, IPO5, IPO7, IPO9, ITGA4, ITGAL, ITGB1BP1, ITGB2, ITGB7, JAK2, JAK3, JSRP1, JUN, KCNIP3,
KCNIP4, KIF13A, KIF1B, KIF3A, KIF3B, KIF5B, KIFAP3, KIT, KPNA1, KPNA2, KPNA3, KPNA4, KPNA5, KPNA6, KPNA7, KPNB1, KRT18, LAT, LAT2, LIN7A, LIN7B, LIN7C, LMNA, LONP2, LRP4,
LRPPRC, LRRC4, LRRK2, LRRTM4, MACF1, MADCAM1, MAGI2, MAL, MAP1B, MAP1S, MAP2K1, MAP7, MAPK1, MAPK9, MAPT, MCM3AP, MEF2A, MFF, MFN2, MGARP, MICALL1, MILR1, MKKS, MREG, MRGPRX2,
MSTO1, MTERF4, MTM1, MTX1, MTX2, MTX3, MUSK, MYADM, MYL12A, MYO18A, MYO1C, MYO5A, MYO7A, NAGPA, NCF1, NCKIPSD, NDC1, NDE1, NDEL1, NDUFA13, NEDD4, NKD2, NLGN1, NLGN2, NME7,
NOP58, NRXN1, NRXN2, NSF, NUP155, NUP214, NUP93, OGA, OPTN, OSBPL8, P2RY1, PACS1, PACS2, PACSIN1, PAFAH1B1, PAK1, PALM, PAM16, PARD3, PDE2A, PDIA3, PDZD11, PEX1, PEX10, PEX12,
PEX13, PEX14, PEX16, PEX19, PEX2, PEX26, PEX3, PEX5, PEX5L, PEX6, PEX7, PHIP, PICK1, PIGR, PIGW, PIK3CD, PIK3CG, PIK3R1, PIK3R4, PIP5K1A, PLA2G3, PLEKHF1, PML, PMPCA, PMPCB,
PPIL2, PPP1R10, PPP3CA, PRICKLE1, PRKCI, PRKCZ, PRKG2, PTCH1, PTTG1IP, RAB10, RAB11A, RAB11B, RAB12, RAB15, RAB17, RAB1A, RAB25, RAB26, RAB27A, RAB27B, RAB31, RAB33B, RAB34, RAB37, RAB38,
RAB3A, RAB3B, RAB3C, RAB3D, RAB3IP, RAB40A, RAB40AL, RAB40B, RAB40C, RAB6A, RAB7A, RAB8A, RAB8B, RABGEF1, RAC1, RAD21L1, RAMP1, RAMP2, RAMP3, RAN, RANBP17, RANBP2, RAP2A, RAPGEF2, RAPGEF6,
RAPSN, RASGRP1, REEP2, RELN, RER1, RERE, RFTN1, RGPD1, RGPD2, RGPD3, RGPD4, RGPD8, RHOT1, RHOT2, RPAIN, RPL10, RPL10A, RPL11, RPL12, RPL13, RPL13A, RPL14, RPL15, RPL18, RPL18A,
RPL19, RPL21, RPL22, RPL23, RPL23A, RPL24, RPL26, RPL26L1, RPL27, RPL27A, RPL28, RPL29, RPL3, RPL30, RPL31, RPL32, RPL34, RPL35, RPL35A, RPL36, RPL36A, RPL37, RPL37A, RPL38, RPL39,
RPL3L, RPL4, RPL41, RPL5, RPL6, RPL7, RPL7A, RPL8, RPL9, RPLP0, RPLP1, RPLP2, RPN1, RPN2, RPS10, RPS11, RPS12, RPS13, RPS14, RPS15, RPS15A, RPS16, RPS17, RPS18, RPS19,
RPS2, RPS20, RPS21, RPS23, RPS24, RPS25, RPS27, RPS27A, RPS28, RPS29, RPS3, RPS3A, RPS4X, RPS4Y1, RPS5, RPS6, RPS7, RPS8, RPS9, RPSA, RTP3, RTP4, S100A13, SAMM50, SCARB2,
SCN3B, SDCBP, SEC11A, SEC11C, SEC61A1, SEC61B, SEC61G, SEC62, SEC63, SH3PXD2B, SHANK3, SIX2, SLC25A6, SLC4A5, SNF8, SNUPN, SNX16, SNX3, SORL1, SPCS1, SPCS2, SPCS3, SPRN, SPTBN1, SRP14,
SRP19, SRP54, SRP68, SRP72, SRP9, SRPRA, SRPRB, SSNA1, SSR1, SSR2, SSR3, SSR4, STAT3, STXBP1, SUMO1, SUN2, SYK, SYNDIG1, SYNE2, SYNGAP1, SYNJ2BP, SYS1, TAOK2, TBC1D20, TCF7L2,
TERB1, TESC, TGFB1, TGFB2, TGFB3, TIMM10, TIMM10B, TIMM13, TIMM17A, TIMM17B, TIMM21, TIMM22, TIMM23, TIMM44, TIMM50, TIMM8A, TIMM8B, TIMM9, TMCO6, TMED10, TMED2, TNIK, TNPO3, TOB1, TOMM20,
TOMM22, TOMM34, TOMM40, TOMM5, TOMM6, TOMM7, TOMM70, TPR, TRAM1, TRAPPC8, TRIP11, TRNT1, TRPS1, TSC2, TSPO, TXNIP, UBA52, UBB, UXT, VAMP2, VAMP3, VAMP4, VAMP5, VAMP7, VAPA,
VAPB, VPS13A, VPS13C, VPS13D, VPS25, VPS28, VPS41, VTI1A, VTI1B, WASL, WDR19, YWHAZ, ZDHHC22, ZDHHC23, ZFAND6, ZFYVE16, ZFYVE27, ZFYVE9
